Organism: Homo sapiens
Source: Enrichr library Jensen DISEASES
Set type: genes associated with a disease
Resource: http://diseases.jensenlab.org/

Genes (9):
- GLRA2 (glycine receptor alpha 2)
- LAMC3 (laminin subunit gamma 3)
- PDHA1 (pyruvate dehydrogenase E1 subunit alpha 1)
- RASA2 (RAS p21 protein activator 2)
- RPS6KA1 (ribosomal protein S6 kinase A1)
- RPS6KA2 (ribosomal protein S6 kinase A2)
- RPS6KA3 (ribosomal protein S6 kinase A3)
- RPS6KA5 (ribosomal protein S6 kinase A5)
- RPS6KA6 (ribosomal protein S6 kinase A6)

Set: Coffin-Lowry syndrome
